Organism: Schizosaccharomyces pombe
Source: Gene Ontology annotations
Aspect: molecular function
Evidence codes: EXP inferred from experiment; ISS sequence or structural similarity

Genes annotated directly (1):
- swr1: enables, EXP (has input pht1) PMID:19915592; ISS

GO term: ATP-dependent H2AZ histone chaperone activity
A histone chaperone that mediates the exchange of histone H2A-H2B dimer and histone H2AZ-H2B dimers in a nucleosome, driven by ATP hydrolysis. Some chaperones insert H2AZ-H2B dimers and remove H2A-H2B, while others do the opposite.
Identifier: GO:0140849
Synonyms: ATP-dependent H2A.Z histone chaperone activity
Parent terms: is a ATP-dependent histone chaperone activity
